# normal transcription during cellular response to UV

Organism: Schizosaccharomyces pombe
Source: PomBase single-locus phenotype annotations

A cellular process phenotype observed in the vegetative growth phase of the life cycle in which transcription occurs to a normal (i.e. indistinguishable from wild type) extent during a cellular response to ultraviolet light. All genes, or a specific subset of genes, may be measured.

Genes whose perturbation gives this phenotype (2):
- uvi15 (tail anchored plasma membrane protein Uvi15): uvi15-promoter-1187--1238 (partial_nucleotide_deletion, Not assayed or wild type, transcript expression level) PMID:10954610
- sty1 (mitogen-activated protein kinase Sty1): sty1delta (deletion, transcript expression level) PMID:10954610

Identifier: FYPO:0003036
Synonyms: normal transcription during cellular response to ultraviolet light; normal transcription during cellular response to UV during vegetative growth
Parent terms: is a normal transcription during vegetative growth
